Compound: MASLIMOMAB
Species: Homo sapiens
Database: DGIdb

Targets (4):
- TRAC (T cell receptor alpha constant): inhibitor; ChEMBL
- TRAV29DV5 (T cell receptor alpha variable 29/delta variable 5): inhibitor; ChEMBL
- TRBV7-9 (T cell receptor beta variable 7-9): inhibitor; ChEMBL
- TRGV3 (T cell receptor gamma variable 3): inhibitor; ChEMBL
